Organism: Homo sapiens
Source: Orphanet rare diseases and associated genes

Associated genes (1):
- CTSB (cathepsin B): role in the phenotype, PMID:28457472

Disease: Keratolytic winter erythema
Keratolytic winter erythema is a rare epidermal disease, characterized by recurrent centrifugal palmoplantar peeling and erythema presenting seasonal variation (cold weather). Skin lesions may spread to the dorsum of hands and feet and to the interdigital spaces. Lower legs, knees and thighs may also be involved. Episodes may be preceded by itch and hyperhidrosis. Skin biopsy reveals an epidermal spongiosis with clefting in the stratum corneum, followed by regrowth. Keratolytic winter erythema follows an autosomal dominant mode of transmission.
Identifier: ORPHA:50943
Parent terms: is a Other genetic epidermal disease; is a Other epidermal disorder
